Kinase: KIT (KIT proto-oncogene, receptor tyrosine kinase)
Organism: Homo sapiens
Source: KEA3, PhosD.All library
Content: substrates predicted by PhosD

Predicted substrates (128):
- SH2D1B (SH2 domain containing 1B)
- GRB10 (growth factor receptor bound protein 10)
- ZEB2 (zinc finger E-box binding homeobox 2)
- GRB2 (growth factor receptor bound protein 2)
- LCK (LCK proto-oncogene, Src family tyrosine kinase)
- STAT3 (signal transducer and activator of transcription 3)
- SOCS2 (suppressor of cytokine signaling 2)
- PLCG2 (phospholipase C gamma 2)
- FGFR3 (fibroblast growth factor receptor 3)
- IL2RG (interleukin 2 receptor subunit gamma)
- PTPRU (protein tyrosine phosphatase receptor type U)
- KDM1A (lysine demethylase 1A)
- CBLB (Cbl proto-oncogene B)
- NOMO2 (NODAL modulator 2)
- IFNGR1 (interferon gamma receptor 1)
- CAMK2D (calcium/calmodulin dependent protein kinase II delta)
- PTPRJ (protein tyrosine phosphatase receptor type J)
- TNS2 (tensin 2)
- RELA (RELA proto-oncogene, NF-kB subunit)
- EPOR (erythropoietin receptor)
- PIK3CG (phosphatidylinositol-4,5-bisphosphate 3-kinase catalytic subunit gamma)
- GRAP (GRB2 related adaptor protein)
- CHD7 (chromodomain helicase DNA binding protein 7)
- SHC1 (SHC adaptor protein 1)
- STAP1 (signal transducing adaptor family member 1)
- PLCG1 (phospholipase C gamma 1)
- PTK6 (protein tyrosine kinase 6)
- SOCS1 (suppressor of cytokine signaling 1)
- STAT1 (signal transducer and activator of transcription 1)
- BLNK (B cell linker)
- MATK (megakaryocyte-associated tyrosine kinase)
- IL7R (interleukin 7 receptor)
- SLA2 (Src like adaptor 2)
- PLCE1 (phospholipase C epsilon 1)
- MTOR (mechanistic target of rapamycin kinase)
- SHC3 (SHC adaptor protein 3)
- TEC (tec protein tyrosine kinase)
- PIK3R2 (phosphoinositide-3-kinase regulatory subunit 2)
- SPTAN1 (spectrin alpha, non-erythrocytic 1)
- DNMT1 (DNA methyltransferase 1)
- RPS6KA5 (ribosomal protein S6 kinase A5)
- SOCS6 (suppressor of cytokine signaling 6)
- CSF2RA (colony stimulating factor 2 receptor subunit alpha)
- PIK3R3 (phosphoinositide-3-kinase regulatory subunit 3)
- PTPN11 (protein tyrosine phosphatase non-receptor type 11)
- LRRK2 (leucine rich repeat kinase 2)
- GRB7 (growth factor receptor bound protein 7)
- FGR (FGR proto-oncogene, Src family tyrosine kinase)
- SH2D2A (SH2 domain containing 2A)
- IFNAR2 (interferon alpha and beta receptor subunit 2)
- ERBB2 (erb-b2 receptor tyrosine kinase 2)
- JAK2 (Janus kinase 2)
- NCK1 (NCK adaptor protein 1)
- HLA-B (major histocompatibility complex, class I, B)
- CDK7 (cyclin dependent kinase 7)
- TP53 (tumor protein p53)
- LYN (LYN proto-oncogene, Src family tyrosine kinase)
- SRC (SRC proto-oncogene, non-receptor tyrosine kinase)
- SHC2 (SHC adaptor protein 2)
- STAT5B (signal transducer and activator of transcription 5B)
- MTA1 (metastasis associated 1)
- ZAP70 (zeta chain of T cell receptor associated protein kinase 70)
- SH3BP2 (SH3 domain binding protein 2)
- SH2B3 (SH2B adaptor protein 3)
- EIF2AK2 (eukaryotic translation initiation factor 2 alpha kinase 2)
- PTPRO (protein tyrosine phosphatase receptor type O)
- IL2RB (interleukin 2 receptor subunit beta)
- IL27RA (interleukin 27 receptor subunit alpha)
- KIT (KIT proto-oncogene, receptor tyrosine kinase)
- AKT1 (AKT serine/threonine kinase 1)
- SHC4 (SHC adaptor protein 4)
- TXK (TXK tyrosine kinase)
- PRKCA (protein kinase C alpha)
- PDGFRB (platelet derived growth factor receptor beta)
- PRKCB (protein kinase C beta)
- SH2D1A (SH2 domain containing 1A)
- INPP5D (inositol polyphosphate-5-phosphatase D)
- NOMO1 (NODAL modulator 1)
- TYK2 (tyrosine kinase 2)
- TNS1 (tensin 1)
- IRAK1 (interleukin 1 receptor associated kinase 1)
- PIK3R1 (phosphoinositide-3-kinase regulatory subunit 1)
- ACTN4 (actinin alpha 4)
- JAK3 (Janus kinase 3)
- TNS3 (tensin 3)
- KDR (kinase insert domain receptor)
- CSNK1G2 (casein kinase 1 gamma 2)
- BCAR3 (BCAR3 adaptor protein, NSP family member)
- FGFR4 (fibroblast growth factor receptor 4)
- CHEK2 (checkpoint kinase 2)
- FES (FES proto-oncogene, tyrosine kinase)
- PDGFRA (platelet derived growth factor receptor alpha)
- BLK (BLK proto-oncogene, Src family tyrosine kinase)
- BMX (BMX non-receptor tyrosine kinase)
- VAV3 (vav guanine nucleotide exchange factor 3)
- RASA1 (RAS p21 protein activator 1)
- HSH2D (hematopoietic SH2 domain containing)
- FLT1 (fms related receptor tyrosine kinase 1)
- ABL2 (ABL proto-oncogene 2, non-receptor tyrosine kinase)
- CSF2RB (colony stimulating factor 2 receptor subunit beta)
- MTA2 (metastasis associated 1 family member 2)
- STAT5A (signal transducer and activator of transcription 5A)
- SH2D3C (SH2 domain containing 3C)
- CRKL (CRK like proto-oncogene, adaptor protein)
- GRAP2 (GRB2 related adaptor protein 2)
- BTK (Bruton tyrosine kinase)
- CISH (cytokine inducible SH2 containing protein)
- ATR (ATR checkpoint kinase)
- CRK (CRK proto-oncogene, adaptor protein)
- ABL1 (ABL proto-oncogene 1, non-receptor tyrosine kinase)
- SYK (spleen associated tyrosine kinase)
- PRKCD (protein kinase C delta)
- PTK2 (protein tyrosine kinase 2)
- CBL (Cbl proto-oncogene)
- EGFR (epidermal growth factor receptor)
- FYN (FYN proto-oncogene, Src family tyrosine kinase)
- NCK2 (NCK adaptor protein 2)
- MAPK14 (mitogen-activated protein kinase 14)
- SIX3 (SIX homeobox 3)
- PTPN6 (protein tyrosine phosphatase non-receptor type 6)
- SHB (SH2 domain containing adaptor protein B)
- YES1 (YES proto-oncogene 1, Src family tyrosine kinase)
- PIK3CA (phosphatidylinositol-4,5-bisphosphate 3-kinase catalytic subunit alpha)
- HCK (HCK proto-oncogene, Src family tyrosine kinase)
- JAK1 (Janus kinase 1)
- STAT2 (signal transducer and activator of transcription 2)
- SH2B2 (SH2B adaptor protein 2)
- PRKCE (protein kinase C epsilon)
